acetyltransferase activator activity
Aspergillus nidulans FGSC A4, Gene Ontology annotations

Binds to and increases the activity of an acetyltransferase, an enzyme which catalyzes the transfer of an acetyl group to an acceptor molecule.

Identifier: GO:0010698
Synonyms: acetyltransferase stimulator activity
Parent terms: is a enzyme activator activity
Aspect: molecular function
Evidence codes: IBA biological aspect of ancestor; IEA electronic annotation

Genes annotated directly (3):
- ANIA_03628 (peptide alpha-N-acetyltransferase complex A subunit NAT1): enables, IBA; IEA
- ANIA_04453 (MDM20/NAA25 family protein): enables, IBA
- asf1 (protein asf1): enables, IEA
